PMC6122955-elife-33947-supp2.xlsx-predicted POU5F1 targets-Predicted POU5F1 Targets - Related To Figure 7D POU5F1
Homo sapiens, Enrichr library Rummagene transcription factors

Study: PMC6122955
Set type: gene sets mined from supplementary tables of open-access papers
Resource: https://rummagene.com/

Genes (13):
CACNA2D1, CDON, CITED2, CYTIP, GATA2, ITPR2, LIMCH1, P3H2, PYGL, SNAI1, TBC1D4, TTLL7, ZEB2
